Organism: Drosophila melanogaster
Source: Gene Ontology annotations
Aspect: biological process
Evidence codes: IGI genetic interaction; IMP mutant phenotype; ISS sequence or structural similarity

Genes annotated directly (3):
- DJ-1alpha (DJ-1alpha): involved in, IGI with dj-1beta PMID:20457924
- ND-23 (NADH dehydrogenase (ubiquinone) 23 kDa subunit): involved in, IMP PMID:29496745
- ND-B17.2 (NADH dehydrogenase (ubiquinone) B17.2 subunit): involved in, ISS

Further genes annotated to more specific terms (95):
- CG12895 (uncharacterized protein)
- CG14757 (uncharacterized protein)
- CG40472 (uncharacterized protein)
- COX4 (Cytochrome c oxidase subunit 4)
- COX4L (Cytochrome c oxidase subunit 4-like)
- COX5A (Cytochrome c oxidase subunit 5A)
- COX5B (Cytochrome c oxidase subunit 5B)
- COX5BL (Cytochrome c oxidase subunit 5B-like)
- COX6AL (Cytochrome c oxidase subunit 6A-like)
- COX6AL2 (Cytochrome c oxidase subunit 6A-like 2)
- COX6B (Cytochrome c oxidase subunit 6B)
- COX6CL (Cytochrome c oxidase subunit 6C-like)
- COX7A (Cytochrome c oxidase subunit 7A)
- COX7AL (Cytochrome c oxidase subunit 7A-like)
- COX7AL2 (Cytochrome c oxidase subunit 7A-like 2)
- COX7B (Cytochrome c oxidase subunit 7B)
- COX7C (Cytochrome c oxidase subunit 7C)
- COX7CL (Cytochrome c oxidase subunit 7C-like)
- COX8 (Cytochrome c oxidase subunit 8)
- cype (cyclope)
- Cyt-c-d (Cytochrome c distal)
- Cyt-c-p (Cytochrome c proximal)
- Cyt-c1 (Cytochrome c1)
- Cyt-c1L (Cytochrome c1-like)
- levy (levy)
- mt:CoI (mitochondrial Cytochrome c oxidase subunit I)
- mt:CoII (mitochondrial Cytochrome c oxidase subunit II)
- mt:CoIII (mitochondrial Cytochrome c oxidase subunit III)
- mt:Cyt-b (mitochondrial Cytochrome b)
- mt:ND1 (mitochondrial NADH-ubiquinone oxidoreductase chain 1)
- mt:ND2 (mitochondrial NADH-ubiquinone oxidoreductase chain 2)
- mt:ND3 (mitochondrial NADH-ubiquinone oxidoreductase chain 3)
- mt:ND4 (mitochondrial NADH-ubiquinone oxidoreductase chain 4)
- mt:ND4L (mitochondrial NADH-ubiquinone oxidoreductase chain 4L)
- mt:ND5 (mitochondrial NADH-ubiquinone oxidoreductase chain 5)
- mt:ND6 (mitochondrial NADH-ubiquinone oxidoreductase chain 6)
- ND-13A (NADH dehydrogenase (ubiquinone) 13 kDa A subunit)
- ND-13B (NADH dehydrogenase (ubiquinone) 13 kDa B subunit)
- ND-15 (NADH dehydrogenase (ubiquinone) 15 kDa subunit)
- ND-18 (NADH dehydrogenase (ubiquinone) 18 kDa subunit)
- ND-19 (NADH dehydrogenase (ubiquinone) 19 kDa subunit)
- ND-20 (NADH dehydrogenase (ubiquinone) 20 kDa subunit)
- ND-20L (NADH dehydrogenase (ubiquinone) 20 kDa subunit-like)
- ND-24 (NADH dehydrogenase (ubiquinone) 24 kDa subunit)
- ND-24L (NADH dehydrogenase (ubiquinone) 24 kDa subunit-like)
- ND-30 (NADH dehydrogenase (ubiquinone) 30 kDa subunit)
- ND-39 (NADH dehydrogenase (ubiquinone) 39 kDa subunit)
- ND-42 (NADH dehydrogenase (ubiquinone) 42 kDa subunit)
- ND-49 (NADH dehydrogenase (ubiquinone) 49 kDa subunit)
- ND-49L (NADH dehydrogenase (ubiquinone) 49 kDa subunit-like)
- ND-51 (NADH dehydrogenase (ubiquinone) 51 kDa subunit)
- ND-51L1 (NADH dehydrogenase (ubiquinone) 51 kDa subunit-like 1)
- ND-51L2 (NADH dehydrogenase (ubiquinone) 51 kDa subunit-like 2)
- ND-75 (NADH dehydrogenase (ubiquinone) 75 kDa subunit)
- ND-ACP (NADH dehydrogenase (ubiquinone) acyl carrier protein)
- ND-AGGG (NADH dehydrogenase (ubiquinone) AGGG subunit)
- ND-ASHI (NADH dehydrogenase (ubiquinone) ASHI subunit)
- ND-B12 (NADH dehydrogenase (ubiquinone) B12 subunit)
- ND-B14 (NADH dehydrogenase (ubiquinone) B14 subunit)
- ND-B14.5A (NADH dehydrogenase (ubiquinone) B14.5 A subunit)
- ND-B14.5AL (NADH dehydrogenase (ubiquinone) B14.5 A subunit-like)
- ND-B14.5B (NADH dehydrogenase (ubiquinone) B14.5 B subunit)
- ND-B14.7 (NADH dehydrogenase (ubiquinone) B14.7 subunit)
- ND-B15 (NADH dehydrogenase (ubiquinone) B15 subunit)
- ND-B16.6 (NADH dehydrogenase (ubiquinone) B16.6 subunit)
- ND-B17 (NADH dehydrogenase (ubiquinone) B17 subunit)
- ND-B18 (NADH dehydrogenase (ubiquinone) B18 subunit)
- ND-B22 (NADH dehydrogenase (ubiquinone) B22 subunit)
- ND-B8 (NADH dehydrogenase (ubiquinone) B8 subunit)
- ND-MLRQ (NADH dehydrogenase (ubiquinone) MLRQ subunit)
- ND-MNLL (NADH dehydrogenase (ubiquinone) MNLL subunit)
- ND-MWFE (NADH dehydrogenase (ubiquinone) MWFE subunit)
- ND-PDSW (NADH dehydrogenase (ubiquinone) PDSW subunit)
- ND-SGDH (NADH dehydrogenase (ubiquinone) SGDH subunit)
- NdufA3 (NADH:ubiquinone oxidoreductase subunit A3)
- NdufV3 (NADH:ubiquinone oxidoreductase subunit V3)
- NP15.6 (NP15.6)
- ox (oxen)
- RFeSP (Rieske iron-sulfur protein)
- SdhA (Succinate dehydrogenase, subunit A (flavoprotein))
- SdhAL (Succinate dehydrogenase, subunit A (flavoprotein)-like)
- SdhB (Succinate dehydrogenase, subunit B (iron-sulfur))
- SdhBL (Succinate dehydrogenase, subunit B (iron-sulfur)-like)
- SdhC (Succinate dehydrogenase, subunit C)
- SdhCL (Succinate dehydrogenase, subunit C-like)
- SdhD (Succinate dehydrogenase, subunit D)
- UQCR-11 (Ubiquinol-cytochrome c reductase 11 kDa subunit)
- UQCR-11L (Ubiquinol-cytochrome c reductase 11 kDa subunit-like)
- UQCR-14 (Ubiquinol-cytochrome c reductase 14 kDa subunit)
- UQCR-14L (Ubiquinol-cytochrome c reductase 14 kDa subunit-like)
- UQCR-6.4 (Ubiquinol-cytochrome c reductase 6.4 kDa subunit)
- UQCR-6.4L (Ubiquinol-cytochrome c reductase 6.4 kDa subunit-like)
- UQCR-C1 (Ubiquinol-cytochrome c reductase core protein 1)
- UQCR-C2 (Ubiquinol-cytochrome c reductase core protein 2)
- UQCR-Q (Ubiquinol-cytochrome c reductase ubiquinone-binding protein)

GO term: mitochondrial ATP synthesis coupled electron transport
The transfer of electrons through a series of electron donors and acceptors, generating energy that is ultimately used for synthesis of ATP, as it occurs in the mitochondrial inner membrane or chloroplast thylakoid membrane.
Identifier: GO:0042775
Parent terms: is a ATP synthesis coupled electron transport
Child terms with annotated genes: mitochondrial electron transport, NADH to ubiquinone (50); mitochondrial electron transport, succinate to ubiquinone (9); mitochondrial electron transport, ubiquinol to cytochrome c (16); mitochondrial electron transport, cytochrome c to oxygen (24)
